neuronal cytoplasmic inclusions
Mus musculus, Mouse Genome Informatics, Mammalian Phenotype annotations of single-gene genotypes

presence of aggregates of protein within the cytoplasm of neurons; hallmark of neurodegenerative disorders

Identifier: MP:0011975
Parent terms: is a abnormal neuron morphology

Genes whose perturbation gives this phenotype (9):
- Atp2b1 (ATPase, Ca++ transporting, plasma membrane 1): Atp2b1<Tg(Thy1-CHMP2B*)1Rene>/Atp2b1<+> PMID:27329763; Atp2b1<Tg(Thy1-CHMP2B*)1Rene>/Atp2b1<Tg(Thy1-CHMP2B*)1Rene> PMID:27329763
- Atxn3 (ataxin 3): Atxn3<tm1Hlp>/Atxn3<+> PMID:25320121; Atxn3<tm2.1(ATXN3*)Mfig>/Atxn3<+> PMID:25301414
- Epg5 (ectopic P-granules 5 autophagy tethering factor): Epg5<tm1Ygz>/Epg5<tm1Ygz> PMID:23479740
- fm (foam cell reticulosis): fm/fm PMID:4360771
- Grn (granulin): Grn<tm1.1Hiok>/Grn<+> PMID:29382817; Grn<tm2.1Far>/Grn<tm2.1Far> PMID:29511098; Grn<tm1.1Far>/Grn<tm1.1Far> PMID:29511098
- Pcdha9 (protocadherin alpha 9): Pcdha9<em1Zhxu>/Pcdha9<em1Zhxu> PMID:38467605
- Tardbp (TAR DNA binding protein): Tardbp<tm3.1Ckjs>/Tardbp<+> PMID:31964415
- Tpp1 (tripeptidyl peptidase I): Tpp1<m1J>/Tpp1<m1J>
- Vapb (vesicle-associated membrane protein, associated protein B and C): Vapb<tm1.1Tsud>/Vapb<tm1.1Tsud> PMID:26362257; Vapb<tm1.1Tsud>/Vapb<+> PMID:26362257
